microRNA set: Ostc
Species: Mus musculus
Database: miEAA, NPInter mature

microRNAs (4):
- mmu-miR-148b-3p
- mmu-miR-148a-3p
- mmu-miR-683
- mmu-miR-152-3p
